Organism: Homo sapiens
Source: Harmonizome dataset GeneRIF Biological Term Annotations
Set type: biological term
Association: gene-biological term associations from literature-supported statements describing functions of genes
Measurement: association by literature curation

Genes (29):
ITGA2B, IL15, PICALM, OCRL, HIP1, HMOX1, MMP2, FCN3, AP2B1, BLTP3B, HLA-B, ITGB3, CD1D, SOX9, NEWENTRY, BRCA2, CXCL12, BAG1, EIF3A, SELE, STAB2, RAD51, ITGB2, TGFB3, BMP2,
TNC, MUC1, FN1, ARF1

Gene list: coated
